Organism: Homo sapiens
Source: Harmonizome dataset GAD Gene-Disease Associations
Set type: disease
Association: gene-disease associations curated from genetic association studies
Measurement: genetic association by data aggregation from genome-wide association and other genetic association studies

Genes (8):
- CYP17A1 (cytochrome P450 family 17 subfamily A member 1)
- HLA-B (major histocompatibility complex, class I, B)
- HLA-DRA (major histocompatibility complex, class II, DR alpha)
- HSPA1A (heat shock protein family A (Hsp70) member 1A)
- HSPA1B (heat shock protein family A (Hsp70) member 1B)
- HSPA1L (heat shock protein family A (Hsp70) member 1 like)
- PSMB8 (proteasome 20S subunit beta 8)
- PSMB9 (proteasome 20S subunit beta 9)

Gene set: spondyloarthropathies
disease cluster belonging to disease group immune (Genetic Association Database)
